# Familial Isolated Hyperparathyroidism

Organism: Homo sapiens
Source: Harmonizome dataset DisGeNET Gene-Disease Associations
Set type: disease
Association: gene-disease associations curated from genetic association studies
Measurement: genetic association by data aggregation from genome-wide association and other genetic association studies

Genes (9):
- RET (ret proto-oncogene)
- GCM2 (GCM transcription factor 2)
- EZH2 (enhancer of zeste 2 polycomb repressive complex 2 subunit)
- CDKN1B (cyclin dependent kinase inhibitor 1B)
- CDC73 (cell division cycle 73)
- CASR (calcium sensing receptor)
- MEN1 (menin 1)
- CCND1 (cyclin D1)
- PTH (parathyroid hormone)

Link: https://www.disgenet.org/browser/0/1/0/C4551961
